Organism: Xenopus laevis
Source: Alliance of Genome Resources disease annotations
Evidence codes: IEA electronic annotation

Associated genes (8):
- cdkn1a.L (cyclin-dependent kinase inhibitor 1A L homeolog): marker via orthology, IEA based on CDKN1A (Hsa)
- cdkn1a.S (cyclin-dependent kinase inhibitor 1A S homeolog): marker via orthology, IEA based on CDKN1A (Hsa)
- hgf.L (hepatocyte growth factor L homeolog): marker via orthology, IEA based on HGF (Hsa)
- hgf.S (hepatocyte growth factor S homeolog): marker via orthology, IEA based on HGF (Hsa)
- kdr.L (kinase insert domain receptor L homeolog): marker via orthology, IEA based on KDR (Hsa)
- kdr.S (kinase insert domain receptor S homeolog): marker via orthology, IEA based on KDR (Hsa)
- vegfa.L (vascular endothelial growth factor A L homeolog): marker via orthology, IEA based on VEGFA (Hsa)
- vegfa.S (vascular endothelial growth factor A S homeolog): marker via orthology, IEA based on VEGFA (Hsa)

Disease: inverted papilloma
A mucosal tumor of the urinary bladder or nasal cavity in which proliferating epithelium is invaginated beneath the surface and is more smoothly rounded than in other papillomas. (Stedman, 25th ed)
Identifier: DOID:3179
Synonyms: Inverted Papillomas; squamous cell inverted papilloma
Parent terms: is a papilloma
